# monoatomic anion:monoatomic cation symporter activity

Organism: Macaca mulatta
Source: Gene Ontology annotations
Aspect: molecular function
Evidence codes: IEA electronic annotation

Enables the transfer of a solute or solutes from one side of a membrane to the other according to the reaction: anion(out) + cation(out) = anion(in) + cation(in).

Genes annotated directly (1):
- SLC39A14 (solute carrier family 39 member 14): enables, IEA

Further genes annotated to more specific terms (22):
- SLC12A1 (solute carrier family 12 member 1)
- SLC12A7 (solute carrier family 12 member 7)
- SLC6A12 (solute carrier family 6 member 12)
- SLC6A1 (solute carrier family 6 member 1)
- SLC18A2 (solute carrier family 18 member A2)
- SLC12A2 (solute carrier family 12 member 2)
- SLC6A6 (solute carrier family 6 member 6)
- SLC12A3 (solute carrier family 12 member 3)
- SLC6A8 (solute carrier family 6 member 8)
- SLC6A2 (solute carrier family 6 member 2)
- SLC18A1 (solute carrier family 18 member A1)
- SLC6A18 (solute carrier family 6 member 18)
- SLC6A3 (solute carrier family 6 member 3)
- SLC12A4 (solute carrier family 12 member 4)
- SLC12A8 (solute carrier family 12 member 8)
- SLC6A13 (solute carrier family 6 member 13)
- SLC12A6 (solute carrier family 12 member 6)
- SLC12A9 (solute carrier family 12 member 9)
- SLC6A4 (solute carrier family 6 member 4)
- SLC6A11 (solute carrier family 6 member 11)
- SLC12A5 (solute carrier family 12 member 5)
- SLC5A5 (solute carrier family 5 member 5)

Identifier: GO:0015296
Parent terms: is a monoatomic anion transmembrane transporter activity; is a solute:monoatomic cation symporter activity
Child terms with annotated genes: monoatomic anion:sodium symporter activity (16); chloride:monoatomic cation symporter activity (21)
